PMC4374785-pone.0120295.s001.xlsx-20130405 TRIB1 LFC HepG2 6H Sel-Pr Gene Symbol TRIB1
Homo sapiens, Enrichr library Rummagene kinases

Study: PMC4374785
Set type: gene sets mined from supplementary tables of open-access papers
Resource: https://rummagene.com/

Genes (961):
STIMATE, MUC1, CERK, CD44, AURKB, DCK, FYN, GOLT1B, JADE2, TMEM109, PRSS23, PDS5A, NRIP1, POP4, ZDHHC6, C5, AMDHD2, GALE, FPGS, SNAP25, PTGS2, CIAPIN1, CORO1A, UTP14A, PSMF1,
DUSP6, GLRX, NMT1, NCK1, CDK5R1, GATA2, EPRS1, KCTD5, ASAH1, CHN1, CDK19, GFUS, ABHD6, FSD1, CTNND1, USP6NL, RAD51C, CASP3, SLC11A2, GRB10, TXLNA, VAPB, PAK6, ZNF395, KIF14,
COQ8A, CLPX, PACSIN3, FUT1, CEP57, DLD, PCCB, PLCB3, GRN, ADO, DFFB, BCL2, MMP2, RXYLT1, CDK2, SMARCD2, TSKU, MYL9, EPB41L2, TEX10, KIT, MNAT1, PSMB10, PPOX, SHC1,
RRS1, TOMM70, TFDP3, MPZL1, ATP2C1, USP14, NPC1, CASP2, PXMP2, SUPV3L1, CD320, KTN1, COPB2, COG4, BDH1, ABHD4, CASK, POLR2I, ABCF3, PLEKHJ1, TARBP1, RGS2, BUB1B, TIMM17B, ARHGEF2,
ZMIZ1, AXIN1, NOL3, GPER1, CYCS, STUB1, ANKRD10, PPP2R5E, AARS1, DDX42, CLTC, GFPT1, MBOAT7, RSU1, MEF2C, IDE, SLC5A6, HS2ST1, YTHDF1, ELOVL6, PRKY, PWP1, PEX11A, STAT1, PAFAH1B3,
LYN, GNA15, NCAPD2, MICALL1, SOCS2, ASCC3, POLG2, EFCAB14, NFATC4, YKT6, PRKX, IGHMBP2, RASA1, TCTA, PRUNE1, STMN1, EIF5, NT5DC2, SCYL3, TLCD3A, MYCBP2, SYNGR3, GNA11, DAG1, PROS1,
FGFR4, TNIP1, TM9SF2, CNPY3, CSNK2A2, NUDCD3, CDC45, IL1B, NPEPL1, CNOT4, MTA1, COG2, SYK, PSMG1, DYNLT3, CDKN2A, USP7, TIMM22, POLR2K, PAK4, FOXJ3, GSTM2, ALAS1, PRKACA, UBQLN2,
COPS7A, TIMELESS, BAX, LOXL1, MLLT11, ELAVL1, ATF6, DNMT3A, MAPK13, PSIP1, SMAD3, P4HA2, CBLB, AKR7L, NIPSNAP1, DHDDS, ALDOC, TBC1D31, MTF2, E2F2, LGMN, RNH1, MAPKAPK5, DDR1, STAT5B,
TRIM13, ENOPH1, CRKL, CYB561, KDM5A, LAMA3, BUB1B-PAK6, SKP1, JUN, SMC1A, ETV1, PARP1, MAP3K4, ZW10, PHKG2, SGCB, HERPUD1, NFKBIA, TNFRSF21, CRELD2, RPA2, MACF1, CCNH, METRN, MINDY1,
CEBPD, ORC1, ITGB5, NOLC1, GNAI2, KAT6A, LIG1, OXCT1, TP53BP1, SLC1A4, TBPL1, ATP6V1D, MSH6, PLSCR1, DAXX, DPH2, PDGFA, OXSR1, GARRE1, DNAJB1, SKIC2, TMEM50A, PECR, FAS, NPDC1,
GADD45A, CLSTN1, SMARCC1, ERBB3, HMGA2, POLR1C, XPNPEP1, KIF2C, RAB4A, EAPP, ACAA1, ABCC5, MAST2, TP53, RALB, STAP2, RALA, RPN1, EED, SPR, UBE2C, EGF, TBC1D9B, PDIA5, SACM1L,
APP, NVL, ACLY, PKIG, DERA, PPARG, LSR, BLTP2, PCM1, SUZ12, TOP2A, SPRED2, CCNB1, ZNF274, MAMLD1, CALU, SPAG4, NUDT9, AKT1, CDK1, TOMM34, MBNL1, CRYZ, GRWD1, CASP7,
WDTC1, KDM5B, TRAK2, DUSP11, TSEN2, LYPLA1, TPTEP2-CSNK1E, MYCBP, ADAT1, INTS3, USP22, MSRA, ELP1, TRIB1, GAA, UGDH, NFKBIB, MCM3, RRP1B, WIPF2, TPD52L2, MEST, SLC25A14, TCERG1, TMEM97,
ATF1, ARHGAP1, TBXA2R, SPTAN1, PRKCQ, HERC6, POLD4, MRPS16, TCEA2, CCNE2, CCDC85B, PIP4K2B, PRR7, ABCB6, UBE3B, ADAM10, MYO10, EPHB2, WASF3, CAT, HACD3, NOTCH1, CEBPZ, SMNDC1, BMP4,
ICMT, POLE2, NR1H2, STK10, SMC3, KIAA0753, ZNF451, PHKA1, HMOX1, HIF1A, CCNB2, SLC25A46, ARHGEF12, CISD1, MVP, BHLHE40, HADH, RNMT, KLHDC2, YME1L1, EIF4G1, DMTF1, BECN1, CXCL2, LAGE3,
SCRN1, RAC2, EXT1, SHB, KLHL9, HTATSF1, NFKB2, NUP133, BLMH, CDK4, PGM1, TXNDC9, CANT1, SYNE2, CHMP6, MLEC, CALM3, PRR15L, PARP2, CHAC1, DYRK3, UBE3C, EBNA1BP2, TXNRD1, CBR1,
HDGFL3, PPIE, VAV3, BID, FBXL12, NFIL3, GRB7, FGFR2, SORBS3, SNX11, TCTN1, TIMP2, CSRP1, ECH1, USP1, TIMM9, PRKCD, HSD17B10, SSBP2, NENF, NUP88, MTERF3, PIH1D1, ATMIN, NNT,
SATB1, BAMBI, ACD, TIAM1, GDPD5, FOXO4, BCL7B, PSMD10, GLOD4, RAE1, LAP3, UBE2L6, FAT1, PMAIP1, SUV39H1, TBX2, HYOU1, RAB11FIP2, SLC37A4, PPP2R3C, DRAP1, TLR4, DENND2D, VAT1, BNIP3L,
CCNA1, NUCB2, MAPK1IP1L, CCP110, TFDP1, AURKA, PSME1, SLC75A1, FOSL1, NUSAP1, HOXA5, IGF2R, CDC42, PAX8, PTPRK, MAPK9, FIS1, CDC25B, NIT1, PCK2, INPP1, MAP4K4, TJP1, CAB39, FBXO11,
RELB, POLB, DNAJB2, LBR, BNIP3, SH3BP5, SLC35A3, GTF2A2, MELK, PTPN12, MCUR1, CSNK1A1, PIGB, ILK, CAST, HSPB1, IFNAR1, CLTB, ID2, PHKB, GPC1, PSME2, PTPN1, PIK3CA, LPAR2,
VPS28, INSIG1, CASC3, KDELR2, LPGAT1, SLC2A6, RTN2, TMED10, ITGB1BP1, SNX6, SESN1, SIRT3, KCNK1, IL13RA1, RB1, DECR1, CXCR4, SYPL1, C2CD2, CCND1, CCL2, BAD, IARS2, BZW2, SLC25A4,
XPO7, GFOD1, CRK, APPBP2, ECD, CSK, ZNF318, BACE2, RAI14, DFFA, MPC2, AGL, PLEKHM1, GATA3, KIF20A, TUBB6, PGAM4, ATF5, IGFBP3, EPN2, EGFR, PIK3C2B, ETS1, BLVRA, BRCA1,
STAT3, RPS6KA1, PIK3C3, IGF1R, ZMYM2, TGFB3, ADGRG1, ARID4B, RPA1, TSPAN4, CGRRF1, LRP10, RPA3, DUSP22, COL1A1, LSM5, ADRB2, CCDC92, SLC27A3, TWF2, MMP1, CXCL3, SLC35A1, SCCPDH, UBE2A,
CIAO3, HMGCR, GMNN, H2AZ2, ZBTB35, WASHC4, PIK3R4, NOSIP, ARNT2, RFNG, CSNK1E, DSG2, NISCH, P4HTM, ALDH7A1, DNAJA3, CD40, GTF2E2, TSPAN6, GABPB1, TFAP2A, CNDP2, CEBPA, CTTN, CHEK2,
TRIB3, HOXA10, RPP38, SCP2, APBB2, BIRC2, ST7, ARPP19, EDN1, CLIC4, GNB5, MAPKAPK2, DDIT4, CHERP, KIFBP, DMAC2L, TICAM1, MOK, HK1, HOMER2, GET1, ARL4C, CPSF4, HMG20B, HSPA4,
DDB2, CDC25A, FAIM, SPP1, TSPAN3, CHEK1, FAH, SMARCA4, CTSL, CEMIP2, IKBKE, SLC25A13, SKIC8, TXNL4B, IER3, C2CD2L, DHRS7, RAD9A, HDAC2, DUSP3, RPIA, TCFL5, FAM20B, NR3C1, FDFT1,
PRKCH, AKAP8, NFE2L2, PSRC1, CPNE3, CAPN1, ATG3, SPAG7, ELAC2, PRKAG2, ANXA7, SCARB1, MYBL2, PTPN6, PIK3R3, GTPBP8, SFN, SNX7, COG7, HDAC6, RRP12, DCUN1D4, HLA-DRA, HES1, CTNNAL1,
MAP7, DHX29, PLOD3, SNCA, ACBD3, MCOLN1, ARID5B, RHEB, PXN, NOS3, MALT1, GSTZ1, NUP85, NUP62, ICAM1, LSM6, CBR3, DNAJB6, PSMB8, IQGAP1, PLS1, TENT4A, PAN2, IL4R, CAMSAP2,
ERO1A, CREG1, TERF2IP, TRIM2, UBE2J1, PRAF2, MAT2A, ADH5, PLK1, PLA2G4A, CETN3, ANO10, FCHO1, IPO13, GPATCH8, RBM6, PTK2, AKR7A3, CCND3, NRAS, SOX4, HOOK2, CXCL1, BPHL, RALGDS,
MRPL19, PIN1, PPARD, CDCA4, PAK1, TRAPPC6A, WDR7, TATDN2, HPRT1, TLK2, TGFBR2, ST6GALNAC2, CCNA2, KDM3A, RFC2, MYLK, TERT, STX4, RPL39L, ARFIP2, TIPARP, EPHA3, SLC35F2, CCNF, DNM1,
GLI2, RBM15B, PGAM1, LRPAP1, PAFAH1B1, APOE, NCK2, PAICS, TSC22D3, CDK7, FOS, PCBD1, DNM1L, TP53BP2, EBP, FOXO3, FEZ2, SQSTM1, CIRBP, HSPA1A, ITGAE, FKBP4, RPS5, AKR7A2, SMC4,
DUSP14, MTHFD2, STXBP1, RAB21, GHR, PPP2R5A, DCTD, CREB1, TRAP1, CDH3, FHL2, MBTPS1, KLHL21, ITFG1, XBP1, LRRC41, RFX5, PGRMC1, COASY, PTPRF, WFS1, TOPBP1, ZFP36, ABL1, KIF5C,
STAMBP, FZD7, ACAT2, PLP2, ADI1, ABCF1, ISOC1, RBM34, INPP4B, COL4A1, SPTLC2, PCNA, TOR1A, KAT6B, CDKN1B, ATP1B1, ACOT9, EZH2, TMCO1, RHOA, NR2F6, RBKS, FZD1, CTSD, PNP,
UTP14C, BIRC5, SQOR, MBNL2, PDLIM1, UFM1, NUP93, CYTH1, VDAC1, RAB31, SRC, SNX13, ATP11B, HEATR1, TBP, TRAPPC3, PSMD9, HLA-DMA, RRAGA, CDK6, PFKL, TLE1, G3BP1, PYCR1, SPDEF,
PCMT1, IGF2BP2, MRPS2, PLA2G15, NFKBIE, SCAND1, BLCAP, BAG3, MAPKAPK3, LGALS8, PSMD4, FBXO21, LYRM1, PDHX, PTK2B, UBR7, PPP1R13B, DUSP4, FKBP14, ATP6V0B, RUVBL1, ST3GAL5, THAP11, STXBP2, EIF4EBP1,
HAT1, AKAP8L, NSDHL, GNAI1, EML3, PHGDH, LIPA, HTRA1, BTK, PUF60, CENPE, SLC35B1, IKZF1, PSMD2, FRS2, CHIC2, NGRN, HSPD1, NPRL2, VGLL4, S100A13, HSPA8, KEAP1, NFATC3, TRAM2,
JMJD6, SPEN, MAP2K5, PLSCR3, PYGL, CTSV, HEBP1, DNAJC15, PAF1, CCDC86, SOX2, RFC5, WASHC5, SERPINE1, TPM1, CFLAR, KHDC4, C2CD5, REEP5, PMM2, EGR1, MTFR1, EVL, TM9SF3, RAB27A,
DIPK1A, SENP6, VPS72, GADD45B, HSD17B11, CDKN1A, CARMIL1, PRCP, FBXO7, MKNK1, FASTKD5, DNMT1, ERBB2, NET1, PTPRC, IFRD2, RRP8, CRTAP, IKBKB, DNTTIP2, S100A4, DDX10, TESK1, GNPDA1, RAP1GAP,
PPIC, MAN2B1, ME2, STK25, PRPF4, EXOSC4, ALDOA, NCOA3, PNKP, SDHB, EDEM1
